# chronic constipation

Organism: Mus musculus
Source: Mouse Genome Informatics, Mammalian Phenotype annotations of single-gene genotypes

prolonged or long-term difficulty in evacuation of fecal matter

Genes whose perturbation gives this phenotype (1):
- Gdnf (glial cell line derived neurotrophic factor): Gdnf<tm1Lmgd>/Gdnf<+> PMID:11774071

Identifier: MP:0003268
Parent terms: is a constipation
